Organism: Homo sapiens
Source: Enrichr library Rummagene transcription factors
Set type: gene sets mined from supplementary tables of open-access papers
Resource: https://rummagene.com/

Genes (578):
ACADVL ACAT2 ACD ACSS2 ADAM15 ADAMTS13 ADAMTS15 ADAMTS18 ADAMTS5 ADCYAP1 ADGRA2 ADRB2 AGFG2 AK7 AKAP7 ALDOC ALG2 ALYREF AMD1 AMY1A AMY1B AMY1C AMY2A AMY2B ANKMY1
ANKRD37 ANO8 AP1G2 APOE ARAF ARAP1 ARC ARF4 ARHGDIG ARHGEF16 ARID5A ARL4D ARMCX1 ARMCX4 ARMCX5 ARMCX6 ARRDC3 ASGR1 ASNS ATAD3A ATAD3B ATAD3C ATF3 ATF4 ATG101
ATG14 B4GALNT4 BAK1 BAMBI BCAS2 BCOR BDNF BHLHE40 BHLHE41 BICDL1 BLOC1S3 BORCS6 BRD2 BRICD5 BTBD8 BTG1 BTG2 C1QL4 C1R CAT CATSPERG CBARP CBLN2 CBX4 CBX8
CCDC57 CCN1 CCNH CCNL1 CCNL2 CD46 CDK2AP2 CDKN1A CEACAM19 CEBPB CEP95 CES3 CES4A CGA CHAC1 CHMP1B CHPF CHRNA2 CIC CITED2 CKS2 CLDN6 CLK1 COL11A2 COL13A1
COL18A1 COL24A1 COL27A1 COL5A1 COL6A2 COL9A2 COL9A3 CORO6 COX6B2 CPNE1 CPSF4 CRABP2 CREB5 CREBZF CREM CSRNP1 CYBA CYCS CYP1A1 CYP51A1 DBI DCUN1D3 DDIT4 DDX39B DDX3Y
DENND3 DGAT1 DHCR24 DHCR7 DHRS11 DIO3 DLK1 DLL1 DNAH2 DNAJA4 DNAJB1 DNAJB9 DOCK6 DPP7 DSC2 DUSP1 DUSP2 DUSP4 DUSP5 DXO EBF4 EBP ECD ECEL1 EDNRB
EEIG1 EFEMP2 EFHD2 EGLN2 EGR1 EGR2 EGR3 EGR4 EIF1 EIF1B EIF4A1 EIF4A3 ELL2 ELN EMD ENO3 EOLA1 EOLA2 EPS8L2 ERG28 ESRRB ETFB ETV3 EXOSC8 FABP3
FABP7 FADS2 FAM43A FASN FBN1 FBXL6 FBXO33 FCHSD1 FDPS FLNA FOS FOSB FOSL2 FOXD1 FOXQ1 GABRQ GADD45A GADD45B GADD45G GCC1 GEM GIGYF1 GLA GPC6 GPR155
GPR3 GPR50 GPX3 GRIA2 GRIN3B GRIP2 GRM3 GUK1 GXYLT1 GZF1 H1-0 H2AC25 H2AX H3-3A H3-5 HAPLN2 HECA HERPUD1 HERPUD2 HES6 HGFAC HIC1 HMCN2 HMGCR HMGCS1
HPCA HRK HS3ST3B1 HSF4 ID1 ID2 ID4 IDUA IER2 IER3 IER5L IFITM10 IGFBP3 IL11RA IL18BP INF2 INSIG1 INSM1 IRF2BP2 IRS2 IRX3 IRX4 ISCA1 ISG20L2 ISL2
ITPRID2 JMJD7-PLA2G4B JOSD1 JUN JUNB JUND KASH5 KCNA5 KCNK2 KIF1C KIFC2 KLF10 KLF16 KLF2 KLF4 KLF6 KLHL15 KLHL21 KMT2D KMT5C KPNA2 LCA5 LDLR LENG8 LHPP
LHX5 LIPG LMNA LOXL1 LPAR2 LPIN3 LRRC10B LRRC4 LYPD3 MAF MAFF MAFK MAL2 MAMDC4 MAN2C1 MAOA MAP3K3 MAP7D1 MASTL MBD6 MBNL1 MCHR1 MCL1 MED30 MEGF11
MEGF6 MICALL2 MIDEAS MIDN MISP MLF1 MLXIPL MME MMRN2 MRC2 MSMO1 MST1 MST1L MVD MVK MXD1 MYADM MYLIP MYO15B MYO19 NADSYN1 NAF1 NDUFAF7 NEB NECAB1
NEIL1 NEU1 NEUROG2 NFE2L2 NFIB NFIL3 NOCT NOTUM NOXA1 NPAS4 NPPC NPTX1 NR4A1 NR4A2 NR4A3 NRARP NRIP1 NRXN3 NSMCE3 NTS NUDT10 NUDT11 NXT1 ODC1 OLIG2
OSGEP P3H1 PAQR6 PCBP4 PCSK1 PCSK4 PCYT2 PDE10A PDGFB PDIA2 PDIA5 PDLIM7 PDP1 PDZD7 PENK PER1 PGAM2 PGGHG PGP PHOX2B PHYHIP PIERCE2 PIGA PIK3R1 PIM1
PIM3 PIP4P1 PKD1 PKIB PLA2G4B PLEKHB1 PLEKHG4 PLK2 PLXDC1 PLXNA2 PLXNB3 PMEL PMF1 PMF1-BGLAP PMM2 PNCK PNMA3 PNP PNPLA3 POLR1F POLR1H PPP1R12C PPP1R14A PPP1R15A PPP1R15B
PPP1R3D PQBP1 PRLR PRMT9 PROX1 PRSS12 PRSS53 PTP4A3 PUF60 PURB QPCT RAB26 RAB34 RARA RASD1 RASGRP2 RBKS RBM3 RELT REM2 RFXAP RGS11 RGS2 RHOB RHOF
RHPN1 RND1 RNPEPL1 ROCK1 RPS9 RRAD RYK RYR1 SAT1 SCD SEC31B SELENOK SEMA3B SEMA3C SEMA4A SEMA7A SERPING1 SERTAD1 SERTAD2 SERTAD4 SH2D5 SHISA2 SHISA9 SIAH2 SIK1
SIVA1 SLC10A3 SLC13A3 SLC16A9 SLC19A2 SLC1A3 SLC25A3 SLC27A1 SLC29A2 SLC2A14 SLC2A3 SLC3A2 SLC45A2 SLC6A6 SLC6A8 SLC7A11 SLC7A5 SLC9A5 SLITRK6 SMARCD2 SNAI1 SOCS3 SORCS1 SOWAHC SPAG4
SPARCL1 SPPL2B SPTY2D1 SQLE SRF SRSF2 SRSF3 SS18L2 ST6GALNAC5 STARD4 STRA6 STX16 SUSD2 SYNE4 SYT4 TAC1 TARBP1 TAS1R3 TCEAL5 TCEAL7 TCEAL9 TCIRG1 TECTA TENT5A TFAP2E
TFRC TH THBS3 THOC6 TIPARP TLX3 TMEM191B TMEM191C TMEM198 TMEM255A TMEM97 TMSB15A TMUB1 TNC TNFAIP3 TNFRSF25 TNFSF9 TOB1 TOB2 TOX3 TRH TRIB1 TRIB3 TRIM11 TRIM39
TRMT11 TRPV2 TSC22D3 TSEN34 TSPYL2 TTC7A TTLL9 TUBA1A TUBA4A TUBB2B TUBB3 TYK2 UAP1 UBAP1L UBC UBE2S UCN2 ULBP1 ULBP2 ULBP3 ULK3 UNCX UPP1 VAMP3 VCPKMT
VGF VPS37B WBP1 WDR24 WDR74 WDR90 WHR1 WNT2B WSB1 WTIP YBX2 YPEL4 YPEL5 ZBTB21 ZDBF2 ZFAND2B ZFAND5 ZFP36 ZMYM5 ZNF136 ZNF184 ZNF251 ZNF263 ZNF333 ZNF449
ZNF513 ZNF628 ZNF703

Gene set: PMC9882185-media-2.xlsx-All B2-AR Targets-Gene Id AR
Study: PMC9882185
